Kinase: GSK3A (glycogen synthase kinase 3 alpha)
Organism: Homo sapiens
Source: PTMsigDB
Category: kinase substrate sites from in vitro kinase-to-phosphosite screens

Substrates and sites (25):
- MYH9 (myosin heavy chain 9): S1713
- NASP (nuclear autoantigenic sperm protein): T326
- CNOT2 (CCR4-NOT transcription complex subunit 2): S242; T246
- GSK3A (glycogen synthase kinase 3 alpha): S41; S282
- TRAFD1 (TRAF-type zinc finger domain containing 1): S327; T323
- TRAP1 (TNF receptor associated protein 1): S515
- DCTN2 (dynactin subunit 2): T198
- UBE2V1 (ubiquitin conjugating enzyme E2 V1): S146
- UGDH (UDP-glucose 6-dehydrogenase): T88
- USP47 (ubiquitin specific peptidase 47): S822
- ARHGEF11 (Rho guanine nucleotide exchange factor 11): S1498
- KIF1B (kinesin family member 1B): T601
- PRKAR2A (protein kinase cAMP-dependent type II regulatory subunit alpha): S48; T54
- TACC2 (transforming acidic coiled-coil containing protein 2): S395; S399
- ZFYVE19 (zinc finger FYVE-type containing 19): T68
- TRIP10 (thyroid hormone receptor interactor 10): S298
- GATAD2B (GATA zinc finger domain containing 2B): S135; T120
- UBR4 (ubiquitin protein ligase E3 component n-recognin 4): S178
- DDX20 (DEAD-box helicase 20): T705
- PWP1 (PWP1 homolog, endonuclein): S57
- SGTA (small glutamine rich tetratricopeptide repeat co-chaperone alpha): T81
- RANBP2 (RAN binding protein 2): T1761
- SHMT2 (serine hydroxymethyltransferase 2): S396
- HSP90AB1 (heat shock protein 90 alpha family class B member 1): S718
- PPP1R11 (protein phosphatase 1 regulatory inhibitor subunit 11): T75
